# myeloid leukocyte differentiation (GO:0002573)

Organism: Homo sapiens
Source: miEAA, GO Annotations indirect mature

microRNAs (78):
- hsa-miR-939-3p
- hsa-miR-144-5p
- hsa-miR-4467
- hsa-miR-155-5p
- hsa-miR-569
- hsa-miR-3657
- hsa-miR-6853-5p
- hsa-miR-1247-3p
- hsa-miR-2115-3p
- hsa-miR-7152-5p
- hsa-miR-27a-3p
- hsa-miR-5006-3p
- hsa-miR-7157-5p
- hsa-miR-6769b-3p
- hsa-miR-3180-5p
- hsa-miR-4446-5p
- hsa-miR-4669
- hsa-miR-6845-3p
- hsa-miR-216a-3p
- hsa-miR-4723-3p
- hsa-miR-101-3p
- hsa-miR-6885-3p
- hsa-miR-378a-3p
- hsa-miR-215-5p
- hsa-miR-221-3p
- hsa-miR-5189-5p
- hsa-miR-423-5p
- hsa-miR-4497
- hsa-miR-642a-5p
- hsa-miR-181a-5p
- hsa-miR-3187-5p
- hsa-miR-34a-5p
- hsa-miR-675-5p
- hsa-miR-9-5p
- hsa-miR-20a-5p
- hsa-miR-141-5p
- hsa-miR-4755-5p
- hsa-miR-3183
- hsa-miR-4308
- hsa-miR-18a-5p
- hsa-miR-605-5p
- hsa-miR-7113-3p
- hsa-miR-1285-3p
- hsa-miR-17-5p
- hsa-miR-1470
- hsa-miR-513a-5p
- hsa-miR-4530
- hsa-miR-6090
- hsa-miR-922
- hsa-miR-6791-5p
- hsa-miR-3681-3p
- hsa-miR-128-3p
- hsa-miR-4310
- hsa-miR-8485
- hsa-miR-377-3p
- hsa-miR-612
- hsa-miR-339-5p
- hsa-miR-4292
- hsa-miR-551b-5p
- hsa-miR-4639-5p
- hsa-miR-4667-3p
- hsa-miR-1179
- hsa-miR-335-3p
- hsa-miR-6749-3p
- hsa-miR-424-5p
- hsa-miR-4789-3p
- hsa-miR-296-3p
- hsa-miR-1266-3p
- hsa-miR-3160-5p
- hsa-miR-5587-3p
- hsa-miR-106a-5p
- hsa-miR-7111-3p
- hsa-miR-6721-5p
- hsa-miR-3960
- hsa-miR-27b-3p
- hsa-miR-6860
- hsa-miR-4762-5p
- hsa-miR-8072
